# IL6 LY10 UP GROUP1

Organism: Homo sapiens
Source: SignatureDB (Staudt laboratory)

Genes (25):
- BATF
- BHLHE40
- BIRC3
- CCL3
- CCL3L1
- CCL4
- CISH
- CXCR5
- DUSP2
- EGR2
- ELF3
- FLJ45513
- ID2
- IL10
- IRF4
- JUN
- JUNB
- KLF10
- MYC
- SGK1
- SLC35A2
- SOCS1
- SOCS2
- TRADD
- ZFP36
